Organism: Homo sapiens
Source: HGNC gene groups

Members (7):
ADAMTSL5, PAPLN, ADAMTSL1, ADAMTSL2, THSD4, ADAMTSL3, ADAMTSL4

Gene group: ADAMTS like (ADAMTSL)
References: PMID:25770910.
Identifier: HGNC group 947
